# defense response to protozoan (GO:0042832)

Organism: Homo sapiens
Source: miEAA, GO Annotations mature

microRNAs (1):
hsa-let-7i-5p
